# recycling endosome (GO:0055037)

Organism: Mus musculus
Source: miEAA, GO Annotations indirect mature

microRNAs (154):
mmu-miR-335-3p, mmu-miR-1306-5p, mmu-miR-374b-5p, mmu-miR-1905, mmu-miR-181a-5p, mmu-miR-204-5p, mmu-miR-546, mmu-miR-34c-5p, mmu-miR-297a-5p, mmu-miR-301b-3p, mmu-miR-466i-3p, mmu-miR-3092-3p, mmu-miR-696, mmu-miR-126a-5p, mmu-miR-451a, mmu-miR-26a-5p, mmu-miR-292a-5p, mmu-miR-17-5p, mmu-miR-466h-3p, mmu-miR-1971, mmu-miR-466n-5p, mmu-miR-3069-5p, mmu-miR-466q, mmu-miR-223-3p, mmu-miR-132-3p,
mmu-miR-541-5p, mmu-miR-380-5p, mmu-miR-804, mmu-miR-669c-3p, mmu-miR-3089-5p, mmu-miR-9-5p, mmu-miR-5125, mmu-miR-195a-5p, mmu-miR-3970, mmu-miR-874-3p, mmu-miR-1193-5p, mmu-miR-199b-3p, mmu-miR-34a-5p, mmu-miR-466j, mmu-miR-881-3p, mmu-miR-10a-5p, mmu-miR-362-3p, mmu-miR-3473c, mmu-miR-7b-5p, mmu-miR-135a-5p, mmu-miR-325-3p, mmu-miR-467f, mmu-miR-149-5p, mmu-miR-1199-5p, mmu-miR-206-3p,
mmu-miR-328-3p, mmu-miR-466i-5p, mmu-miR-669m-5p, mmu-miR-1195, mmu-miR-759, mmu-miR-10b-5p, mmu-miR-186-5p, mmu-miR-1946a, mmu-miR-1843b-5p, mmu-miR-1958, mmu-miR-1839-5p, mmu-miR-1a-3p, mmu-miR-181d-5p, mmu-miR-1946b, mmu-miR-339-5p, mmu-miR-466f, mmu-miR-425-5p, mmu-miR-335-5p, mmu-miR-16-5p, mmu-miR-181b-5p, mmu-miR-1981-5p, mmu-miR-466f-5p, mmu-miR-33-5p, mmu-miR-434-3p, mmu-miR-136-5p,
mmu-miR-693-3p, mmu-miR-185-5p, mmu-miR-199a-3p, mmu-miR-665-3p, mmu-miR-466h-5p, mmu-miR-379-5p, mmu-miR-672-3p, mmu-miR-582-5p, mmu-miR-129-5p, mmu-miR-148a-3p, mmu-miR-3110-5p, mmu-miR-3473a, mmu-miR-212-3p, mmu-miR-363-5p, mmu-miR-706, mmu-miR-34b-5p, mmu-miR-30e-5p, mmu-miR-1967, mmu-miR-125b-5p, mmu-miR-5108, mmu-miR-877-5p, mmu-miR-20a-5p, mmu-miR-764-3p, mmu-miR-181c-5p, mmu-miR-741-3p,
mmu-miR-324-3p, mmu-miR-3082-3p, mmu-miR-669f-3p, mmu-miR-290a-5p, mmu-miR-669a-5p, mmu-miR-466k, mmu-miR-19a-3p, mmu-miR-329-3p, mmu-miR-298-5p, mmu-miR-351-5p, mmu-miR-296-3p, mmu-miR-742-3p, mmu-miR-139-5p, mmu-miR-876-5p, mmu-miR-200b-3p, mmu-miR-669f-5p, mmu-miR-709, mmu-miR-29b-3p, mmu-miR-449c-5p, mmu-miR-692, mmu-miR-466l-5p, mmu-miR-882, mmu-miR-5135, mmu-miR-449b, mmu-miR-153-3p,
mmu-miR-694, mmu-miR-466d-5p, mmu-miR-466f-3p, mmu-miR-343, mmu-miR-3471, mmu-miR-29a-3p, mmu-miR-211-5p, mmu-miR-3095-5p, mmu-miR-377-3p, mmu-miR-1943-5p, mmu-miR-3082-5p, mmu-miR-669l-5p, mmu-miR-124-3p, mmu-miR-340-5p, mmu-miR-142a-5p, mmu-miR-3065-5p, mmu-miR-758-3p, mmu-miR-29c-3p, mmu-miR-466m-5p, mmu-miR-122-5p, mmu-miR-24-3p, mmu-miR-106a-5p, mmu-miR-15a-5p, mmu-miR-488-3p, mmu-miR-449a-5p,
mmu-miR-361-5p, mmu-miR-19b-3p, mmu-let-7b-5p, mmu-miR-669p-5p
